Organism: Rattus norvegicus
Source: Rat Genome Database disease ontology annotations
Evidence codes: IEP expression pattern; ISO sequence orthology

Genes annotated directly (13):
- Alpl (alkaline phosphatase, biomineralization associated): ISO from ClinVar PMID:10332035
- Clcn5 (Cl-/H+ antiporter 5): ISO from ClinVar PMID:28492532
- Ercc6 (ERCC excision repair 6, chromatin remodeling factor): ISO from ClinVar PMID:25741868
- Fbn1 (fibrillin 1): ISO from ClinVar PMID:25741868
- Fgf23 (fibroblast growth factor 23): ISO from ClinVar PMID:25741868
- Gatm (glycine amidinotransferase): ISO from ClinVar PMID:25741868
- Gnas (GNAS complex locus): ISO from ClinVar PMID:11600516
- Nf1 (neurofibromin 1): ISO from ClinVar PMID:17576681
- Nr1i2 (nuclear receptor subfamily 1, group I, member 2): ISO from CTD PMID:19898264
- Phex (phosphate regulating endopeptidase X-linked): ISO from ClinVar PMID:25741868
- Ptpn11 (protein tyrosine phosphatase, non-receptor type 11): ISO from ClinVar PMID:11704759
- Slc34a1 (solute carrier family 34 member 1): IEP PMID:20466874; ISO PMID:19515808; ISO PMID:19933269; 3 more
- Slc34a3 (solute carrier family 34 member 3): ISO from ClinVar PMID:24176905

Further genes annotated to more specific terms (10):
- Bglap (bone gamma-carboxyglutamate protein)
- Ctns (cystinosin, lysosomal cystine transporter)
- Dmp1 (dentin matrix acidic phosphoprotein 1)
- Enpp1 (ectonucleotide pyrophosphatase/phosphodiesterase 1)
- Fam20c (FAM20C, golgi associated secretory pathway kinase)
- Nherf1 (NHERF family PDZ scaffold protein 1)
- Pth (parathyroid hormone)
- Slc5a2 (solute carrier family 5 member 2)
- Vdr (vitamin D receptor)
- Wdr72 (WD repeat domain 72)

Disease: hypophosphatemia
A phosphorus metabolism disease that is characterized by hypophosphatemia and the symptoms of osteomalacia including bone pain, skeletal deformities and osteoarthritis.
Identifier: DOID:0050336
Synonyms: hypophosphatemias
Parent terms: is a phosphorus metabolism disease
Child terms with annotated genes: hypophosphatemic nephrolithiasis/osteoporosis (3); Hypophosphatemic Rickets (15); Familial Hypophosphatemia (13)
